non-syndromic X-linked intellectual disability 97
Danio rerio, Alliance of Genome Resources disease annotations

A non-syndromic X-linked intellectual disability characterized by mild to moderate intellectual disability with speech delay that has material basis in mutation in the ZNF711 gene on chromosome Xq21.1.

Identifier: DOID:0112046
Synonyms: INTELLECTUAL DISABILITY, X-LINKED 97; MRX65; MRX97; MRXZ; nonsyndromic X-linked intellectual developmental disorder 97; XLID97
Parent terms: is a non-syndromic X-linked intellectual disability
Evidence codes: IEA electronic annotation

Associated genes (1):
- znf711 (ZFX family zinc finger ZNF711): implicated via orthology, IEA based on ZNF711 (Hsa)
